Set: Lymphoma
Species: Homo sapiens
Database: Enrichr library GeDiPNet 2023
Set type: genes associated with a disease
Resource: http://gedipnet.bicnirrh.res.in/

Genes (162):
ARID1A, CTLA4, JAK3, CDKN2A, ATP6AP1, TNFRSF1B, NFKB2, BCL10, CARD11, TNFRSF14, TP53, XIAP, RECQL4, ICOS, BCL6, WRAP53, TP63, XRCC4, WAS, NHP2, HLA-DRB1, CR2, ATM, CHD7, PRKCD,
CSF3, IGH, MAD1L1, PARN, PRKCQ, CD28, RRAGC, FAS, DNMT3A, IL2RG, TNFRSF13C, TNFSF12, HLA-DQA1, DKC1, TERT, PRSS1, CASC11, MAGT1, PGM3, IFNA2, MTR, USB1, LIG4, IKZF1, RAD54B,
MIR22, BCL11B, BRCA1, RMRP, CDK4, WIPF1, CDKN2B, RAG2, RB1, EPHX1, KIF11, HLA-DQB1, B2M, NSUN2, ITK, CD81, MYD88, CD19, NBN, DOCK8, CTRC, SPINK1, CD274, TERC, TINF2,
TNFAIP3, MDM2, KMT2D, BLM, ZEB1, GRAMD1B, PIK3CA, BRAF, SOCS1, APC, LYST, IL7R, PON1, MTCO3P1, TFRC, TWF1, OGG1, DDX41, BRCA2, CFTR, MCL1, PMS2, CBS, HLA-DRB9, MIR143,
CTCF, MSH6, CSF3R, RTEL1, ADA, ZFP91, PNP, MYC, CYP2E1, NOTCH2, STAT5B, TNFRSF13B, CASP10, ATP6V1B2, HLA-DRB6, FGFR3, OR10Q2P, MAP2K1, ZFP91-CNTF, BAX, RAG1, PRF1, NRAS, NOTCH1, CDK6,
CHEK2, CTC1, MS4A1, PLCG1, CFLAR, CREBBP, PTGER4, CSF2, NFKB1, MSH2, SHMT1, KDSR, DNASE1L3, PTEN, LRRC41, RHOA, EZH2, TYMS, KRAS, DCLRE1C, PTPN11, RAC2, FPGS, HLA-DPA2, TSBP1-AS1,
STAT3, EBF1, SH2D1A, NOP10, BCL2, RAD54L, IRF4, ZAP70, MLH1, RUNX1, BHMT, MTHFR
